Organism: Rattus norvegicus
Source: PathWhiz, Enrichment Map gene sets
Note: members projected from human orthologs

Genes (7):
Adcy2 Prkacb Fshr Gng12 Gngt1 Gnb1 Avpr2

Pathway: Vasopressin Regulation of Water Homeostasis
Identifier: PW000447
